shp2
Homo sapiens, Harmonizome dataset GeneRIF Biological Term Annotations

Set type: biological term
Association: gene-biological term associations from literature-supported statements describing functions of genes
Measurement: association by literature curation

Genes (115):
- ADCY2 (adenylate cyclase 2)
- RET (ret proto-oncogene)
- SIRPA (signal regulatory protein alpha)
- EGFR (epidermal growth factor receptor)
- SIGLEC9 (sialic acid binding Ig like lectin 9)
- SRC (SRC proto-oncogene, non-receptor tyrosine kinase)
- HCRTR1 (hypocretin receptor 1)
- PECAM1 (platelet and endothelial cell adhesion molecule 1)
- MMP3 (matrix metallopeptidase 3)
- TGFB1 (transforming growth factor beta 1)
- SOCS1 (suppressor of cytokine signaling 1)
- FLT3 (fms related receptor tyrosine kinase 3)
- IGF1 (insulin like growth factor 1)
- F7 (coagulation factor VII)
- PTPN1 (protein tyrosine phosphatase non-receptor type 1)
- PTPN6 (protein tyrosine phosphatase non-receptor type 6)
- MAPK3 (mitogen-activated protein kinase 3)
- PDGFRB (platelet derived growth factor receptor beta)
- PTK2B (protein tyrosine kinase 2 beta)
- ARHGAP33 (Rho GTPase activating protein 33)
- F3 (coagulation factor III, tissue factor)
- GAB2 (GRB2 associated binding protein 2)
- ERBB2 (erb-b2 receptor tyrosine kinase 2)
- MTOR (mechanistic target of rapamycin kinase)
- IGF1R (insulin like growth factor 1 receptor)
- IRF8 (interferon regulatory factor 8)
- TREML1 (triggering receptor expressed on myeloid cells like 1)
- ABL1 (ABL proto-oncogene 1, non-receptor tyrosine kinase)
- UTS2 (urotensin 2)
- CAT (catalase)
- TICAM1 (TIR domain containing adaptor molecule 1)
- RB1 (RB transcriptional corepressor 1)
- NR0B2 (nuclear receptor subfamily 0 group B member 2)
- SIGLEC11 (sialic acid binding Ig like lectin 11)
- MUC5AC (mucin 5AC, oligomeric mucus/gel-forming)
- SYNCRIP (synaptotagmin binding cytoplasmic RNA interacting protein)
- PRL (prolactin)
- MVP (major vault protein)
- TP53 (tumor protein p53)
- SLC4A1 (solute carrier family 4 member 1 (Diego blood group))
- PLCG1 (phospholipase C gamma 1)
- E2F1 (E2F transcription factor 1)
- PLAUR (plasminogen activator, urokinase receptor)
- IL22 (interleukin 22)
- CDC42 (cell division cycle 42)
- PTPRA (protein tyrosine phosphatase receptor type A)
- CAV1 (caveolin 1)
- MAP3K5 (mitogen-activated protein kinase kinase kinase 5)
- SHC1 (SHC adaptor protein 1)
- COP1 (COP1 E3 ubiquitin ligase)
- NEDD9 (neural precursor cell expressed, developmentally down-regulated 9)
- APOB (apolipoprotein B)
- LRP1 (LDL receptor related protein 1)
- ITGA6 (integrin subunit alpha 6)
- ITGB4 (integrin subunit beta 4)
- SIGLEC7 (sialic acid binding Ig like lectin 7)
- SPRED1 (sprouty related EVH1 domain containing 1)
- CXCL8 (C-X-C motif chemokine ligand 8)
- IRS1 (insulin receptor substrate 1)
- PTK2 (protein tyrosine kinase 2)
- AKAP13 (A-kinase anchoring protein 13)
- EPHA2 (EPH receptor A2)
- CTNNB1 (catenin beta 1)
- CD34 (CD34 molecule)
- IFNB1 (interferon beta 1)
- GRB2 (growth factor receptor bound protein 2)
- ITGB3 (integrin subunit beta 3)
- PLAU (plasminogen activator, urokinase)
- AGTR1 (angiotensin II receptor type 1)
- CCKBR (cholecystokinin B receptor)
- LILRB2 (leukocyte immunoglobulin like receptor B2)
- MAPK1 (mitogen-activated protein kinase 1)
- KIR2DL4 (killer cell immunoglobulin like receptor, two Ig domains and long cytoplasmic tail 4)
- JAK2 (Janus kinase 2)
- BCR (BCR activator of RhoGEF and GTPase)
- SOCS3 (suppressor of cytokine signaling 3)
- CAMK2G (calcium/calmodulin dependent protein kinase II gamma)
- IL22RA1 (interleukin 22 receptor subunit alpha 1)
- ACSL4 (acyl-CoA synthetase long chain family member 4)
- STAT1 (signal transducer and activator of transcription 1)
- NOS3 (nitric oxide synthase 3)
- KDR (kinase insert domain receptor)
- CD300A (CD300a molecule)
- RPS6KA1 (ribosomal protein S6 kinase A1)
- HOXA10 (homeobox A10)
- LST1 (leukocyte specific transcript 1)
- SPARCL1 (SPARC like 1)
- MSH2 (mutS homolog 2)
- CLEC4A (C-type lectin domain family 4 member A)
- DDR2 (discoidin domain receptor tyrosine kinase 2)
- PTPN12 (protein tyrosine phosphatase non-receptor type 12)
- EGF (epidermal growth factor)
- PLCB1 (phospholipase C beta 1)
- FPR2 (formyl peptide receptor 2)
- FASN (fatty acid synthase)
- HOOK1 (hook microtubule tethering protein 1)
- FYN (FYN proto-oncogene, Src family tyrosine kinase)
- MAPK14 (mitogen-activated protein kinase 14)
- CAPN1 (calpain 1)
- GAB1 (GRB2 associated binding protein 1)
- PIK3R1 (phosphoinositide-3-kinase regulatory subunit 1)
- ITGAV (integrin subunit alpha V)
- MARK2 (microtubule affinity regulating kinase 2)
- PTPN11 (protein tyrosine phosphatase non-receptor type 11)
- TERT (telomerase reverse transcriptase)
- NF1 (neurofibromin 1)
- INPPL1 (inositol polyphosphate phosphatase like 1)
- IL1A (interleukin 1 alpha)
- AKAP1 (A-kinase anchoring protein 1)
- IFNG (interferon gamma)
- HDAC6 (histone deacetylase 6)
- PTEN (phosphatase and tensin homolog)
- STAT5B (signal transducer and activator of transcription 5B)
- IL1B (interleukin 1 beta)
- CDH1 (cadherin 1)
